Compound: PD129262
Species: Homo sapiens
Database: Probes & Drugs

Targets (12):
- HDAC7 (histone deacetylase 7): biochemical pActivity 7.2
- HDAC2 (histone deacetylase 2): biochemical pActivity 7.2
- HDAC8 (histone deacetylase 8): biochemical pActivity 7.2
- HDAC6 (histone deacetylase 6): biochemical pActivity 7.2
- HDAC1 (histone deacetylase 1): biochemical pActivity 7.2
- HDAC3 (histone deacetylase 3): biochemical pActivity 7.2
- HDAC9 (histone deacetylase 9): biochemical pActivity 7.2
- HDAC4 (histone deacetylase 4): biochemical pActivity 7.2
- HDAC10 (histone deacetylase 10): biochemical pActivity 7.2
- HDAC11 (histone deacetylase 11): biochemical pActivity 7.2
- HDAC5 (histone deacetylase 5): biochemical pActivity 7.2
- KCNH2 (potassium voltage-gated channel subfamily H member 2): biochemical pActivity 4.56
